Organism: Homo sapiens
Source: ChEA3 tissue library, brain
Content: genes co-expressed with the factor in samples of this tissue

Co-expressed genes (300):
NPSR1, TCP11L1, UTP20, ZNF736P7Y, PGBD1, CCNT2, SNX6P1, MS4A1, RP11-748L13.2, INTS6L, RP11-727F15.14, FOXR1, KPNA1, RP11-599J14.2, ANKRD61, NFU1P2, RP11-378J18.10, MRPS11P1, TAS2R18P, RP11-564P9.1, CST8, RP11-355B11.1, BUB1B, ZNF12, H2AC10P,
ARMC8P1, TTC33, ZNF138, EPHA8, DDX10, AC115617.2, KAT2B, OVOS2P, TRMT112P7, IL36R, ZNF239, PRSS45P, RP11-332G1.1, PDE4A, COQ8B, MTND6P7, RP11-369G6.2, NKX3-2, RP11-690I21.1, RP11-726G1.1, CNOT1, ALKAL2, NRP2, PLPPR5, FKBP4P7,
SEMA3A, ZNF266, RP11-122C5.2, C5orf34, LRRC40, LDHAL6EP, GLULP6, CTD-2007H13.1, H2BC21, RPLP0P1, RP11-49C9.2, RP11-123K3.4, MORF4L1P6, RP11-551L14.8, LRRC42, POM121L14P, OSBPL9P2, LYSMD2, RP11-361M10.4, TSPYL4, KIF23, ZNF184, FP325317.1, SLC25A28, SLFNL1,
ATP5MGP4, PGBD3, DENND2D, CFAP73, MTND1P36, PSEN1, ALOX15B, LRRC19, LRRC14B, STX18, APOOP4, STT3A, ZNF211, KRT17P6, HMGB1, HEY1, DCST2, RP11-308N19.5, NFE2L3P1, CENPC, TSPAN5, PAN2, RP11-15B17.2, CTD-2027I19.2, C6orf141,
KBTBD6, MYH7, HMGN2P20, RP11-526I8.2, ROR2, RHOG, BNIP3P9, PABPC1L2A, SPATA7, CTB-85P21.1, RPSAP6, RP11-903H12.5, HNRNPA3P15, GPR108, SPDYE18, DBNDD1, PEX13, ZNF558, PGAM1P7, RP11-62G11.1, ADGRA1, NEUROG2, RP11-274B21.13, SUB1P4, PPM1J,
NUSAP1, PRIMA1, VAV3, DDX60, CYP2A6, KIAA0586, MT-ND4, RP11-75A9.3, AC007325.1, ZPBP2, CDCA8, PABPC1L2B, HYLS1, MELK, SRSF3, FOXQ1, KRT17P2, CCND3, TACO1, RPS23P10, ANKRD29, RDH12, UBXN2B, RP11-193H5.8, CT55,
QDPR, ADNP, CBR4, RP11-217O12.1, SDCBP2, FKBP4P6, RP11-152F13.10, TMED5, SNORC, RPL12P23, PIANP, RP11-1378G18.1, CNIH3, ZBTB4, CCDC18, CD302, PPP2CB, FOXN3, RP11-213G2.3, ST13P21, ANAPC4, GTF2H2C, RP11-668G10.2, RNH1, GABRR3,
RP11-819M15.2, ATP13A2, HAUS3, SIGLEC5, SF3B1, PRTG, PTPN20, PABPC1P10, TRAV41, CDIPT, RAD1P2, UBE2R2, RP11-198M15.1, ZNF79, SPDYE7P, EMX1, MAP1LC3B, PEX1, TRAV18, KEAP1, LYZL2, NR1D1, VPS45, TIMMDC1, CASP4,
SLC25A20, NANP, P2RY14, EOLA2, NFKBIZ, SEC24B, FGFR1OP2P1, PTPN18, RPL23AP67, ALG1L3P, DDX3Y, EID3, FAM24B, CRK, SPRR2D, DDX51, CBX3P8, SNX25P1, MTRR, IP6K3, MYPOP, RMDN3, SNTA1, ABC7-42418200C9.1, KNCN,
RP11-497J7.1, PUM2, RP11-21M7.2, MORC2, GATM, ANKRD26, KCNJ14, SYNGR3, CDC16, SPOCK1, CTD-2299I21.1, PGAM1, RP11-211N8.6, CYP51A1P3, MATK, CYP27A1, ETV1, RP3-453I5.2, XG, GPR19, TRAPPC2P3, RNASE4, PLEKHB2, SLC5A9, GPR4,
UBXN10, ITM2B, HNRNPCL4, STXBP6, SLC35B3, GPR139, MTCO2P27, RP11-205M3.1, RP11-742D12.1, TMC7, SH3YL1, EIF3KP2, WBP2, TEFM, PTH2R, ZBTB33, OTUD1, CORO2B, PTPN22, GLP1R, LRRC3B, SPCS2P4, SH3D19, NRM, HMGB1P41,
UBTFL3, MT-ND4L, SNX18P26, POLR2K, NIPA2P5, COMMD7, ATP6V1G2, ZBTB41, ZNF260, EGFEM1P, UBE2V1P3, RP11-1017G21.3, CLEC20A, RGS6, ZNF432, UQCRBP2, SLC18A2, SLC35G2, MAT1A, RTN3, CDKN1B, TRBVB, PRSS36, SHC1P2, FBXL13

Transcription factor: THAP10 (THAP domain containing 10)
